# phosphatidylethanolamine metabolic process

Organism: Homo sapiens
Source: Harmonizome dataset GO Biological Process Annotations 2023
Set type: biological process
Association: gene-biological process associations from curated gene annotations
Measurement: association by literature curation

The chemical reactions and pathways involving phosphatidylethanolamine, any of a class of glycerophospholipids in which a phosphatidyl group is esterified to the hydroxyl group of ethanolamine. It is a major structural phospholipid in mammalian systems. It tends to be more abundant than phosphatidylcholine in the internal membranes of the cell and is an abundant component of prokaryotic membranes. (Gene Ontology, GO_0046337)

Genes (26):
- PLAAT5 (phospholipase A and acyltransferase 5)
- PLAAT2 (phospholipase A and acyltransferase 2)
- PLA2G10 (phospholipase A2 group X)
- SELENOI (selenoprotein I)
- NAAA (N-acylethanolamine acid amidase)
- ETNK1 (ethanolamine kinase 1)
- PLA2G3 (phospholipase A2 group III)
- CHKA (choline kinase alpha)
- PCYT2 (phosphate cytidylyltransferase 2, ethanolamine)
- PLAAT3 (phospholipase A and acyltransferase 3)
- SLC27A1 (solute carrier family 27 member 1)
- PLA2G2D (phospholipase A2 group IID)
- CHKB (choline kinase beta)
- ETNK2 (ethanolamine kinase 2)
- SFI1 (SFI1 centrin binding protein)
- PLA2G2A (phospholipase A2 group IIA)
- ABHD4 (abhydrolase domain containing 4, N-acyl phospholipase B)
- CEPT1 (choline/ethanolamine phosphotransferase 1)
- ALOX15 (arachidonate 15-lipoxygenase)
- PLAAT4 (phospholipase A and acyltransferase 4)
- NAPEPLD (N-acyl phosphatidylethanolamine phospholipase D)
- PLA2G15 (phospholipase A2 group XV)
- PNPLA8 (patatin like domain 8, phospholipase A2)
- PLAAT1 (phospholipase A and acyltransferase 1)
- PLA2G4E (phospholipase A2 group IVE)
- PLA2G6 (phospholipase A2 group VI)

Link: http://amigo.geneontology.org/amigo/term/GO_0046337
